GO term: malic enzyme activity
Species: Caenorhabditis elegans
Database: Gene Ontology annotations
Description: Catalysis of the oxidative decarboxylation of malate with the concomitant production of pyruvate.
Identifier: GO:0004470
Parent terms: is a malate dehydrogenase activity
Child terms with annotated genes: malate dehydrogenase (decarboxylating) (NADP+) activity (1)
Aspect: molecular function
Evidence codes: IEA electronic annotation

Genes annotated directly (1):
- men-1 (Malic enzyme): enables, IEA
